# polyubiquitin modification-dependent protein binding

Organism: Mus musculus
Source: Gene Ontology annotations
Aspect: molecular function
Evidence codes: IBA biological aspect of ancestor; IDA direct assay; IEA electronic annotation; IMP mutant phenotype; ISO sequence orthology; ISS sequence or structural similarity

Binding to a protein upon poly-ubiquitination of the target protein.

Genes annotated directly (15):
- Abraxas1 (BRCA1 A complex subunit): enables, ISS; IBA; IEA; ISO
- Abraxas2 (BRISC complex subunit): enables, ISS; IBA; ISO
- Agap3 (ArfGAP with GTPase domain, ankyrin repeat and PH domain 3): enables, IDA PMID:16461359
- Agl (amylo-1,6-glucosidase, 4-alpha-glucanotransferase): enables, IDA PMID:17908927; IMP PMID:17908927
- Bag6 (BCL2-associated athanogene 6): enables, IDA PMID:20713601; IBA
- Dzip3 (DAZ interacting protein 3, zinc finger): enables, IBA; ISO
- Rad23a (RAD23 homolog A, nucleotide excision repair protein): enables, IBA; ISO
- Rad23b (RAD23 homolog B, nucleotide excision repair protein): enables, IBA; IEA; ISO
- Tnip1 (TNFAIP3 interacting protein 1): enables, IDA PMID:18212736
- Tnip3 (TNFAIP3 interacting protein 3): enables, ISO
- Ubqln1 (ubiquilin 1): enables, ISS; IBA; IEA; ISO
- Ubqln4 (ubiquilin 4): enables, ISS; IBA; IEA; ISO
- Vcp (valosin containing protein): enables, IDA PMID:11483959; IBA; IEA; ISO
- Zfand2b (zinc finger, AN1 type domain 2B): enables, IDA PMID:24160817
- Zfand6 (zinc finger, AN1-type domain 6): enables, IDA PMID:21980954; IBA

Genes annotated directly: enables, ISS; IEA; ISO (5):
- Babam2 (BRISC and BRCA1 A complex member 2)
- Eps15 (EGFR pathway substrate 15)
- Sharpin (SHANK-associated RH domain interacting protein)
- Tom1 (target of myb1 trafficking protein)
- Ubac1 (ubiquitin associated domain containing 1)

Genes annotated directly: enables, IEA; ISO (6):
- Ubxn1 (UBX domain protein 1)
- Hdac6 (histone deacetylase 6)
- Zranb1 (zinc finger, RAN-binding domain containing 1)
- Ikbkg (inhibitor of kappaB kinase gamma)
- Optn (optineurin)
- Tnip2 (TNFAIP3 interacting protein 2)

Genes annotated directly: enables, IBA (8):
- Afg2b (AFG2 AAA ATPase homolog B)
- Nploc4 (NPL4 homolog, ubiquitin recognition factor)
- Psmd4 (proteasome (prosome, macropain) 26S subunit, non-ATPase, 4)
- Ubl7 (ubiquitin-like 7 (bone marrow stromal cell-derived))
- Ubqln2 (ubiquilin 2)
- Ubqln3 (ubiquilin 3)
- Ubqlnl (ubiquilin-like)
- Ufd1 (ubiquitin recognition factor in ER-associated degradation 1)

Genes annotated directly: enables, ISS; ISO (5):
Brcc3, Brcc3dc, Dnajb2, Faap20, Rad18

Further genes annotated to more specific terms (19):
- Ascc2 (activating signal cointegrator 1 complex subunit 2)
- Atrip (ATR interacting protein)
- Ikbke (inhibitor of kappaB kinase epsilon)
- Mindy1 (MINDY lysine 48 deubiquitinase 1)
- Mindy2 (MINDY lysine 48 deubiquitinase 2)
- Otud7b (OTU domain containing 7B)
- Parp10 (poly (ADP-ribose) polymerase family, member 10)
- Prpf8 (pre-mRNA processing factor 8)
- Rnf168 (ring finger protein 168)
- Rnf169 (ring finger protein 169)
- Rnf31 (ring finger protein 31)
- Sprtn (SprT-like N-terminal domain)
- Sqstm1 (sequestosome 1)
- Tab2 (TGF-beta activated kinase 1/MAP3K7 binding protein 2)
- Tab3 (TGF-beta activated kinase 1/MAP3K7 binding protein 3)
- Uimc1 (ubiquitin interaction motif containing 1)
- Wdr81 (WD repeat domain 81)
- Zbtb1 (zinc finger and BTB domain containing 1)
- Zranb3 (zinc finger, RAN-binding domain containing 3)

Identifier: GO:0031593
Parent terms: is a modification-dependent protein binding
Child terms with annotated genes: K48-linked polyubiquitin modification-dependent protein binding (10); K63-linked polyubiquitin modification-dependent protein binding (23); K11-linked polyubiquitin modification-dependent protein binding (1); K6-linked polyubiquitin modification-dependent protein binding (2)
